# GUGGAAG

Organism: Homo sapiens
Source: miEAA, miRBase Seed family mature

microRNAs (1):
- hsa-miR-3190-3p
